Mesenchymal cells, Islets
Mus musculus, singleCellBase

Papers: Long-Term Expansion of Pancreatic Islet Organoids from Resident Procr + Progenitors
Tissue: Islets

Markers, PMID 32200801 (3):
- Col1a1 (collagen, type I, alpha 1)
- Vim (vimentin)
- Mmp2 (matrix metallopeptidase 2)
